GO term: molecular adaptor activity
Species: Pseudomonas aeruginosa PAO1
Database: Gene Ontology annotations
Description: The binding activity of a molecule that brings together two or more molecules through a selective, non-covalent, often stoichiometric interaction, permitting those molecules to function in a coordinated way.
Identifier: GO:0060090
Synonyms: binding, bridging
Parent terms: is a molecular_function
Child terms with annotated genes: protein-macromolecule adaptor activity (5)
Aspect: molecular function
Evidence codes: IBA biological aspect of ancestor

Genes annotated directly (1):
- PA4465 (hypothetical protein): enables, IBA

Further genes annotated to more specific terms (5):
- algG (alginate-c5-mannuronan-epimerase AlgG)
- nosD (copper-binding periplasmic protein)
- omlA (outer membrane lipoprotein OmlA)
- ftsA (cell division protein FtsA)
- infA (translation initiation factor IF-1)
